Organism: Homo sapiens
Source: ChEA3 tissue library, all tissues
Content: genes co-expressed with the factor in samples of this tissue

Co-expressed genes (300):
RP3-336K20__B.2, PHKA1P1, LARP1P1, RPL31P47, RP11-95J11.1, NEIL1, CALR4P, RP11-481N16.1, PLEKHA3P1, LGALS17A, H2BC8, MLPH, KNOP1P2, RPL13P, LUZP4, DMP1, MEPE, SOST, CHAD, IBSP, RP4-718P11.1, H1-12P, RPL36AP6, LBHD1, PABPC1P3,
TTLL13, PNLDC1, RP11-1017G21.3, DPRXP4, FDPSP3, TRERF1, COL10A1, RP11-995C19.2, DAZL, SLC26A9, SFRP4, RNF17, OMD, RP11-798G7.4, AC010150.1, QRSL1P1, IFFO1, ANGPTL7, DCAF4L1, TUBA5P, ADNP2, TDRD10, AC005077.8, LRRCC1, KLHL27,
KCNK1, LSM3P2, SKIC3, E4F1, SLC38A8, ZNF12, HHIPL2, PHEX, CENPUP2, RP11-32P22.1, SHCBP1L, OSBPL2, BRD2, RP11-356I18.1, SEMA4B, RMP64, DISC1, GFRA3, SPSB2, PPFIA1, TDRD6, DCAF4L2, RP1-152L7.5, CIMAP1A, VN1R87P,
FBXO39, XIAP, RGL2, ZNF746, EIF4E2P2, HERC5, SEC24A, H2AC17, MGME1, FAM9C, RP4-535B20.2, H3C1, GGCX, COL6A4P1, SETD9, AJM1, OR6L2P, HOXD1, SPO11, ACP4, NRBP1, ZNF446, MRGPRX1, AP1B1P1, RTBDN,
ZNFX1, NTN3, APOBEC1, VPS37D, TSPY8, KAZALD1, RPL7P31, CIB1, RCE1, TEAD3, KIF22, BEST1, TBC1D20, TIGD5, ZNF384, ID2, FZR1, WFIKKN1, VN1R12P, PWP1, CIMAP1B, SYCP1, COX20, NMD3P1, OBSCN-AS1,
FOXM1, WIPF2, PLAGL2, SPATA22, SNAP29, SLC27A1, BRCC3, DDA1, RP11-81A1.3, PSMA8, CTA-253N17.1, NECTIN4, SRPK3, PEX39, LUC7L2, LENEP, TEX2, RP11-69H7.2, RTEL1-TNFRSF6B, TEX14, ETV6, NR2F6, ANKH, MRPS18A, GSTT1,
RP11-613M5.1, HEXIM1, DMPK, ZNF79, RP11-274B21.3, ANHX, CASK, ANKRD26P1, ADIPOR2, CYB5R2, ADCY10, STRN, AP000357.4, LRRC24, AC004980.7, N4BP1, CTD-2521M24.13, BBX, ARHGDIA, CCN2, CCKAR, RP11-126O22.1, EID3, NIPBL, AXDND1,
RP3-407E4.4, TRIM41, PHKA1, RECQL4, RP11-296A16.1, POLR2H, RP11-495P10.9, LGALSL, GRHL1, ANKRD37, RXFP4, RBMXL2, RAB26, CDKN2B, CCDC3, RP11-451O13.1, RANBP3L, PRMT1P1, NOL10, SIRT7, KCNV2, ZNF701, CGB7, AC004076.7, SNRNP25,
MYCL, TSFM, AC079355.1, ANGPTL2, ZNF551, RPS2P1, TMEM230, TMEM117, IQCE, ALG1L2, PLEKHG6, TMEM11, ITPKC, NQO2, CXCL14, SPESP1, KAT14, RNF224, GPHA2, HSPH1, ST13P21, B3GALT4, BPHL, RUFY1, RP1-217P22.2,
SRBD1, MCCD1, AC078899.3, AC126365.1, CATSPERT, MSLNL, NKIRAS2, CHMP2A, P2RY11, CFAP20, DALRD3, RP11-241F15.10, ACTL11P, DBP, SPAG4, DMRTB1, FAM162B, JMJD8, RP11-252A24.2, ATG9A, DDX4, LSMEM1, RP11-727F15.14, HOMER2P1, PLCB4,
DRD1, GALNT12, SPG7, STK31, CSKMT, POP7, RP11-605P22.1, CCDC57, FSCN2, BCO1, ACSM6, DMRT1, ZNF524, RNF19A, H1-6, H3C4, NUP42, DNAH17, CTDP1, KDM5A, HSD17B1P1, RAB11FIP3, DNAJC25, DNASE1L2, VPS11,
SLCO4C1, PA2G4P4, LVRN, MATR3, UNC119, ZNF324, ZSCAN32, LTV1, PAICSP5, MLST8, TRAPPC8, KRT18P59, UQCRHL, CH17-164J11.1, PRELP, C14orf39, FKBP6, RP11-807H22.5, NAA11, RNF215, POM121L1P, KIAA0319, FOXD4L4, MCRIP2, ARPIN

Transcription factor: SP7 (Sp7 transcription factor)
